# ethylmalonic encephalopathy

Organism: Rattus norvegicus
Source: Alliance of Genome Resources disease annotations
Evidence codes: IEA electronic annotation

A mitochondrial metabolism disease that is characterized by neurodevelopmental delay and regression, prominent pyramidal and extrapyramidal signs, recurrent petechiae, orthostatic acrocyanosis, and chronic diarrhea; it has material basis in homozygous or compound heterozygous mutation in the ETHE1 gene, which encodes a mitochondrial matrix protein, on chromosome 19q13.

Associated genes (1):
- Ethe1 (ETHE1, persulfide dioxygenase): implicated via orthology, IEA based on CG30022 (Dme), ETHE1 (Hsa), Ethe1 (Mmu)

Identifier: DOID:0060640
Synonyms: EE; encephalopathy, petechiae, and ethylmalonic aciduria; Epema Syndrome; syndrome of encephalopathy, petechiae, and ethylmalonic aciduria
Parent terms: is a mitochondrial metabolism disease
